Synaptic term: postsynaptic intermediate filament cytoskeleton
Species: Homo sapiens
Database: SynGO
GO term: GO:0099160

Annotated genes (4):
- INA (internexin neuronal intermediate filament protein alpha): PMID 9310396 (intacttissue, em, wb, generic, antibody)
- NEFM (neurofilament medium chain): PMID 25869803 (intacttissue, cultneuron, em, wffluo, antibody)
- NEFL (neurofilament light chain): PMID 25869803 (intacttissue, em, antibody)
- NEFH (neurofilament heavy chain): PMID 25869803 (intacttissue, em, antibody)
